Organism: Rattus norvegicus
Source: Gene Ontology annotations
Aspect: biological process
Evidence codes: IDA direct assay; IEA electronic annotation; ISO sequence orthology; ISS sequence or structural similarity

Genes annotated directly (3):
- Entpd3 (ectonucleoside triphosphate diphosphohydrolase 3): involved in, IEA; ISO
- Entpd8 (ectonucleoside triphosphate diphosphohydrolase 8): involved in, IDA PMID:17095758; ISO
- Nudt5 (nudix hydrolase 5): involved in, ISS; ISO

Further genes annotated to more specific terms (76):
- Eno1 (enolase 1)
- Lipa (lipase A, lysosomal acid type)
- Galt (galactose-1-phosphate uridylyltransferase)
- Hk1 (hexokinase 1)
- Pgam2 (phosphoglycerate mutase 2)
- LOC246267 (resection-induced TPI (rs11))
- Pfkfb4 (6-phosphofructo-2-kinase/fructose-2,6-biphosphatase 4)
- Foxk2 (forkhead box K2)
- Pkml1 (pyruvate kinase M1/2 like 1)
- LOC120096209 (glyceraldehyde-3-phosphate dehydrogenase-like)
- Gapdhl10 (glyceraldehyde-3-phosphate dehydrogenase like 10)
- Aldob (aldolase, fructose-bisphosphate B)
- Aldoart2 (aldolase 1 A, retrogene 2)
- Pfkfb2 (6-phosphofructo-2-kinase/fructose-2,6-biphosphatase 2)
- Gapdh (glyceraldehyde-3-phosphate dehydrogenase)
- Nudt18 (nudix hydrolase 18)
- AABR07071101.1
- Bpgm (bisphosphoglycerate mutase)
- Tpi1l1 (triosephosphate isomerase 1 like 1)
- Galk1 (galactokinase 1)
- AC110981.1
- Tpi1l2 (triosephosphate isomerase 1 like 2)
- Bcl2l13 (Bcl2-like 13)
- Tpi1 (triosephosphate isomerase 1)
- Eno3 (enolase 3)
- Gapdhl3 (glyceraldehyde-3-phosphate dehydrogenase like 3)
- ENSRNOG00000066746
- Mfsd8 (major facilitator superfamily domain containing 8)
- LOC134481589 (glyceraldehyde-3-phosphate dehydrogenase-like)
- Pgk1 (phosphoglycerate kinase 1)
- Entpd2 (ectonucleoside triphosphate diphosphohydrolase 2)
- Pfkl (phosphofructokinase, liver type)
- Eno4 (enolase 4)
- Hk2 (hexokinase 2)
- AABR07028748.1
- Pfkm (phosphofructokinase, muscle)
- LOC134480667 (glyceraldehyde-3-phosphate dehydrogenase-like)
- Nudt9 (nudix hydrolase 9)
- Fkrp (fukutin related protein)
- Gck (glucokinase)
- Pkm (pyruvate kinase M1/2)
- Aldoc (aldolase, fructose-bisphosphate C)
- Gapdhl2 (glyceraldehyde-3-phosphate dehydrogenase like 2)
- Ampd3 (adenosine monophosphate deaminase 3)
- Mttp (microsomal triglyceride transfer protein)
- Eno2 (enolase 2)
- Gapdhs (glyceraldehyde-3-phosphate dehydrogenase, spermatogenic)
- Pfkp (phosphofructokinase, platelet)
- Foxk1 (forkhead box K1)
- Col6a1 (collagen type VI alpha 1 chain)
- LOC134483923 (glyceraldehyde-3-phosphate dehydrogenase-like)
- Pgam1 (phosphoglycerate mutase 1)
- LOC108352348
- Nt5e (5' nucleotidase, ecto)
- Pfkfb3 (6-phosphofructo-2-kinase/fructose-2,6-biphosphatase 3)
- Gpi (glucose-6-phosphate isomerase)
- Hkdc1 (hexokinase domain containing 1)
- Entpd6 (ectonucleoside triphosphate diphosphohydrolase 6)
- Enpp1 (ectonucleotide pyrophosphatase/phosphodiesterase 1)
- Mir100hgl (Mir100 Mirlet7a-2 Mir125b-1 cluster host gene like)
- Ucp2 (uncoupling protein 2)
- Adpgk (ADP-dependent glucokinase)
- Entpd1 (ectonucleoside triphosphate diphosphohydrolase 1)
- Pfkfb1 (6-phosphofructo-2-kinase/fructose-2,6-biphosphatase 1)
- Entpd5 (ectonucleoside triphosphate diphosphohydrolase 5)
- Entpd4 (ectonucleoside triphosphate diphosphohydrolase 4)
- Pklr (pyruvate kinase L/R)
- Pgk1l1 (phosphoglycerate kinase 1 like 1)
- Hspa12a (heat shock protein family A (Hsp70) member 12A)
- Hk3 (hexokinase 3)
- Pgk2 (phosphoglycerate kinase 2)
- Fabp1 (fatty acid binding protein 1)
- LOC120101714 (glyceraldehyde-3-phosphate dehydrogenase-like)
- Aldoa (aldolase, fructose-bisphosphate A)
- ENSRNOG00000063421
- LOC134480898 (glyceraldehyde-3-phosphate dehydrogenase-like)

GO term: ribonucleoside diphosphate catabolic process
The chemical reactions and pathways resulting in the breakdown of a ribonucleoside diphosphate, a compound consisting of a nucleobase linked to a ribose sugar esterified with diphosphate on the sugar.
Identifier: GO:0009191
Synonyms: ribonucleoside diphosphate breakdown; ribonucleoside diphosphate catabolism; ribonucleoside diphosphate degradation
Parent terms: is a nucleoside diphosphate catabolic process; is a ribonucleoside diphosphate metabolic process
Child terms with annotated genes: purine ribonucleoside diphosphate catabolic process (74); pyrimidine ribonucleoside diphosphate catabolic process (3)
